Disease: branchiootorenal syndrome 2
Species: Rattus norvegicus
Database: Alliance of Genome Resources disease annotations
Description: A branchiootorenal syndrome that has material basis in heterozygous mutation in the SIX5 gene on chromosome 19q13.32.
Identifier: DOID:0111424
Synonyms: BOR2
Parent terms: is a branchiootorenal syndrome
Evidence codes: IEA electronic annotation

Associated genes (1):
- Six5 (SIX homeobox 5): implicated via orthology, IEA based on SIX5 (Hsa)
